Curated Gene Ontology annotations of one organism
Evidence codes: IC inferred by curator; IDA direct assay

extracellular region (cellular component, GO:0005576)
- P83705 (Halocidin subunit A): located in, IC PMID:12067731
- P83706 (Halocidin subunit B): located in, IC PMID:12067731

defense response to bacterium (biological process, GO:0042742)
- P83705: involved in, IDA PMID:12067731
- P83706: involved in, IDA PMID:12067731

Organism: Halocynthia aurantium
